Organism: Bos taurus
Source: Gene Ontology annotations
Aspect: molecular function
Evidence codes: IBA biological aspect of ancestor; IEA electronic annotation; IMP mutant phenotype; ISS sequence or structural similarity

Genes annotated directly (6):
- PARN: enables, IEA; ISS
- CNOT1 (CCR4-NOT transcription complex subunit 1): contributes to, IEA
- CNOT7 (CCR4-NOT transcription complex subunit 7): enables, IEA; ISS; IBA
- CNOT2 (CCR4-NOT transcription complex subunit 2): contributes to, IEA
- PAN3: contributes to, IEA
- PDE12 (phosphodiesterase 12): enables, IMP PMID:15231837; IEA; ISS; IBA

Genes annotated directly: enables, IEA (7):
- CNOT6 (CCR4-NOT transcription complex subunit 6)
- CNOT6L (CCR4-NOT transcription complex subunit 6 like)
- NOCT (nocturnin)
- PNLDC1 (PARN like ribonuclease domain containing exonuclease 1)
- CNOT8 (CCR4-NOT transcription complex subunit 8)
- TOE1 (target of EGR1, exonuclease)
- PAN2

GO term: poly(A)-specific ribonuclease activity
Catalysis of the exonucleolytic cleavage of poly(A) to 5'-AMP.
Identifier: GO:0004535
Synonyms: poly(A)-specific RNase activity
Parent terms: is a 3'-5'-RNA exonuclease activity
